Organism: Mus musculus
Source: miEAA, miRWalk GO mature

microRNAs (2):
mmu-miR-143-3p mmu-miR-145a-5p

microRNA set: GO0035276 ethanol binding
